# Harlequin Fetus

Organism: Homo sapiens
Source: Harmonizome dataset DisGeNET Gene-Disease Associations
Set type: disease
Association: gene-disease associations curated from genetic association studies
Measurement: genetic association by data aggregation from genome-wide association and other genetic association studies

Genes (69):
- P4HB (prolyl 4-hydroxylase subunit beta)
- TNF (tumor necrosis factor)
- CTSD (cathepsin D)
- ADIPOQ (adiponectin, C1Q and collagen domain containing)
- SYP (synaptophysin)
- BECN1 (beclin 1)
- CTNNB1 (catenin beta 1)
- CSF2 (colony stimulating factor 2)
- PRSS8 (serine protease 8)
- NEUROG2 (neurogenin 2)
- NRAS (NRAS proto-oncogene, GTPase)
- NFE2L2 (NFE2 like bZIP transcription factor 2)
- TGM1 (transglutaminase 1)
- ABCG2 (ATP binding cassette subfamily G member 2 (JR blood group))
- MGMT (O-6-methylguanine-DNA methyltransferase)
- NPTX1 (neuronal pentraxin 1)
- TXNIP (thioredoxin interacting protein)
- ABCA12 (ATP binding cassette subfamily A member 12)
- NOG (noggin)
- BDNF (brain derived neurotrophic factor)
- EPAS1 (endothelial PAS domain protein 1)
- IL10 (interleukin 10)
- CD200R1 (CD200 receptor 1)
- NLRP3 (NLR family pyrin domain containing 3)
- PIGA (phosphatidylinositol glycan anchor biosynthesis class A)
- GFAP (glial fibrillary acidic protein)
- ABCA4 (ATP binding cassette subfamily A member 4)
- PADI1 (peptidyl arginine deiminase 1)
- RBM3 (RNA binding motif protein 3)
- TYRP1 (tyrosinase related protein 1)
- CST6 (cystatin E/M)
- SLC6A4 (solute carrier family 6 member 4)
- VIM (vimentin)
- NT5C3A (5'-nucleotidase, cytosolic IIIA)
- CD44 (CD44 molecule (IN blood group))
- DLG4 (discs large MAGUK scaffold protein 4)
- ABCB1 (ATP binding cassette subfamily B member 1)
- HMGB1 (high mobility group box 1)
- HSPA5 (heat shock protein family A (Hsp70) member 5)
- CAPN1 (calpain 1)
- BCL2 (BCL2 apoptosis regulator)
- RELA (RELA proto-oncogene, NF-kB subunit)
- GRK2 (G protein-coupled receptor kinase 2)
- ALOXE3 (arachidonate epidermal lipoxygenase 3)
- FGFR1 (fibroblast growth factor receptor 1)
- JAG1 (jagged canonical Notch ligand 1)
- CD38 (CD38 molecule)
- SOX10 (SRY-box transcription factor 10)
- FGFR2 (fibroblast growth factor receptor 2)
- FCER2 (Fc epsilon receptor II)
- GABPA (GA binding protein transcription factor subunit alpha)
- LAMC2 (laminin subunit gamma 2)
- MNAT1 (MNAT1 component of CDK activating kinase)
- FGF2 (fibroblast growth factor 2)
- IL6 (interleukin 6)
- ANXA2 (annexin A2)
- CALB1 (calbindin 1)
- TNFRSF1B (TNF receptor superfamily member 1B)
- ALOX12B (arachidonate 12-lipoxygenase, 12R type)
- KCNJ11 (potassium inwardly rectifying channel subfamily J member 11)
- NQO1 (NAD(P)H quinone dehydrogenase 1)
- HLA-A (major histocompatibility complex, class I, A)
- TBC1D9 (TBC1 domain family member 9)
- B2M (beta-2-microglobulin)
- ERN1 (endoplasmic reticulum to nucleus signaling 1)
- PDIA2 (protein disulfide isomerase family A member 2)
- EPO (erythropoietin)
- PROM1 (prominin 1)
- ABCB6 (ATP binding cassette subfamily B member 6 (LAN blood group))

Link: https://www.disgenet.org/browser/0/1/0/C0239849
